Organism: Homo sapiens
Source: Enrichr library CellMarker 2024
Set type: marker genes of a cell type
Resource: http://bio-bigdata.hrbmu.edu.cn/CellMarker/

Genes (16):
- ATP6V1H (ATPase H+ transporting V1 subunit H)
- CHKB (choline kinase beta)
- CHST5 (carbohydrate sulfotransferase 5)
- ELAPOR1 (endosome-lysosome associated apoptosis and autophagy regulator 1)
- FOXA3 (forkhead box A3)
- GALNT5 (polypeptide N-acetylgalactosaminyltransferase 5)
- GPRIN2 (G protein regulated inducer of neurite outgrowth 2)
- ICA1 (islet cell autoantigen 1)
- NFX1 (nuclear transcription factor, X-box binding 1)
- PURA (purine rich element binding protein A)
- REG4 (regenerating family member 4)
- SLC39A7 (solute carrier family 39 member 7)
- SPINK4 (serine peptidase inhibitor Kazal type 4)
- TSPAN15 (tetraspanin 15)
- WFDC2 (WAP four-disulfide core domain 2)
- ZG16B (zymogen granule protein 16B)

Set: Goblet Progenitor Cell Large Intestine Human
